1,2-NAPHTHOQUINONE
Homo sapiens, DSigDB

Evidence: ChEMBL activity

Targets (9):
- ALDH1A1 (aldehyde dehydrogenase 1 family member A1): Potency 14125.4 nM
- BAZ2B (bromodomain adjacent to zinc finger domain 2B): Potency 39810.7 nM
- EHMT2 (euchromatic histone lysine methyltransferase 2): Potency 8912.5 nM
- HPGD (15-hydroxyprostaglandin dehydrogenase): Potency 7943.3 nM
- HSD17B10 (hydroxysteroid 17-beta dehydrogenase 10): Potency 31622.8 nM; Potency 3981.1 nM
- KAT2A (lysine acetyltransferase 2A): Potency 28183.8 nM
- KDM4E (lysine demethylase 4E): Potency 14125.4 nM
- MAPT (microtubule associated protein tau): Potency 2511.9 nM; Potency 4466.8 nM
- RECQL (RecQ like helicase): Potency 28183.8 nM
